Organism: Homo sapiens
Source: Harmonizome dataset GO Biological Process Annotations
Set type: biological process
Association: gene-biological process associations from curated gene annotations
Measurement: association by literature curation

Genes (178):
ADA, ADAM8, ADK, AIF1, AKT1, AP3B1, AP3D1, BAD, BCL10, BLM, BTLA, CARD11, CARMIL2, CAV1, CCL19, CCL2, CCL21, CCL5, CCR2, CD1D, CD24, CD247, CD274, CD276, CD28,
CD3D, CD3E, CD3G, CD4, CD44, CD46, CD47, CD5, CD55, CD59, CD74, CD80, CD83, CD86, CDC42, CORO1A, CSK, CTLA4, DHPS, DNAJA3, DPP4, EBI3, EFNB1, EGR3, FADD,
FOXP3, FYN, GATA3, GLI2, GLI3, GPAM, GRAP2, GRB2, HAS2, HES1, HHLA2, HLA-DMB, HLA-DPA1, HLA-DPB1, HLA-DQA2, HLA-DQB1, HLA-DQB2, HLA-DRA, HLA-DRB1, HLA-DRB3, HLA-DRB4, HLA-DRB5, HLA-E, HLA-G, HLX,
HSPD1, HSPH1, ICOS, IFNG, IGF1, IGF2, IGFBP2, IHH, IKZF1, IL12A, IL12B, IL12RB1, IL15, IL18, IL1B, IL2, IL21, IL23A, IL23R, IL2RA, IL36B, IL36R, IL4, IL4R, IL6,
IL6ST, IL7, IL7R, ITGAL, ITPKB, JAK3, LCK, LGALS1, LGALS8, LILRB1, LYN, MALT1, MAP3K14, MAP3K7, MAP3K8, MAPKAP1, MLST8, MTOR, MYB, NCK1, NCK2, NCKAP1L, NKAP, NOD2, PAK1,
PAK2, PAK3, PDCD1, PDCD1LG2, PDPK1, PIK3CA, PIK3R1, PNP, PRKCQ, PRKCZ, PTPN11, PTPN6, PTPRC, PYCARD, RAC1, RARA, RICTOR, RIPK2, SART1, SASH3, SHH, SIRPG, SOCS5, SPTA1, SRC,
STAT5A, STAT5B, SYK, TESPA1, TGFBR2, THY1, TMIGD2, TNFRSF13C, TNFRSF14, TNFSF11, TNFSF13B, TNFSF14, TNFSF4, TNFSF9, TRAF2, TRAF6, VAV1, VCAM1, VNN1, VTCN1, XBP1, XCL1, YES1, ZAP70, ZBTB1,
ZBTB16, ZP3, ZP4

Set: positive regulation of leukocyte cell-cell adhesion
Any process that activates or increases the frequency, rate or extent of leukocyte cell-cell adhesion. (Gene Ontology, GO_1903039)
Link: http://amigo.geneontology.org/amigo/term/GO:1903039
